# Charcot-Marie-Tooth disease axonal type 2Z

Organism: Caenorhabditis elegans
Source: Alliance of Genome Resources disease annotations
Evidence codes: IEA electronic annotation

A Charcot-Marie-Tooth disease type 2 that has material basis in heterozygous mutation in the MORC2 gene on chromosome 22q12.

Associated genes (1):
- morc-1 (ATPase morc-1): implicated via orthology, IEA based on MORC2 (Hsa), Morc2a (Mmu)

Identifier: DOID:0110181
Synonyms: Charcot-Marie-Tooth disease, axonal, autosomal dominant, type 2Z; CHARCOT-MARIE-TOOTH NEUROPATHY, TYPE 2Z; CMT2Z
Parent terms: is a Charcot-Marie-Tooth disease type 2; is a autosomal dominant disease
